Disease: vesiculobullous skin disease
Species: Xenopus laevis
Database: Alliance of Genome Resources disease annotations
Description: A bullous skin disease that is characterized by fluid filled blisters.
Identifier: DOID:2731
Synonyms: Vesicular Skin Disease; Vesicular Skin Diseases; Vesiculobullous Dermatoses; vesiculobullous skin diseases
Parent terms: is a bullous skin disease
Child terms with annotated genes: erythema multiforme (11); epidermolysis bullosa (32); dermatitis herpetiformis (6); Blister (2)
Evidence codes: IEA electronic annotation

Associated genes (8):
- anxa1.2.L (annexin A1 gene 2 L homeolog): marker via orthology, IEA based on ANXA1 (Hsa)
- anxa1.2.S (annexin A1 gene 2 S homeolog): marker via orthology, IEA based on ANXA1 (Hsa)
- anxa1.3.L (annexin A1 gene 3 L homeolog): marker via orthology, IEA based on ANXA1 (Hsa)
- anxa1.3.S (annexin A1 gene 3 S homeolog): marker via orthology, IEA based on ANXA1 (Hsa)
- anxa1.L (annexin A1 gene 1 L homeolog): marker via orthology, IEA based on ANXA1 (Hsa)
- anxa1.S (annexin A1 gene 1 S homeolog): marker via orthology, IEA based on ANXA1 (Hsa)
- fermt1.L (FERM domain containing kindlin 1 L homeolog): implicated via orthology, IEA based on FERMT1 (Hsa)
- fermt1.S (FERM domain containing kindlin 1 S homeolog): implicated via orthology, IEA based on FERMT1 (Hsa)

Further genes annotated to more specific terms (43):
cd40.S, dst.L, dst.S, col17a1.L, itga6.S, lama3.L, mmp9.2.S, plec.S, mmp9.2.L, itga3.S, mmp1.L, cd40.L, itgb4.S, dsp.S, lta.L, exph5.L, lamc2.L, gstm1.S, cd151.L, tnf.L, cd151.S, vegfa.S, itga3.L, klhl24.L, lta.S,
mmp9.S, exph5.S, itga6.L, plec.L, mmp1.S, cd40lg.L, col17a1.S, lamb3.S, klhl24.S, cd40lg.S, clu.L, tnf.S, mhc1-uaa.L, vegfa.L, col7a1.S, col7a1.L, dsp.L, itgb4.L
